# aop (anterior open)

Organism: Drosophila melanogaster
Source: TFLink, small-scale evidence

Targets (3):
- aop (anterior open): electrophoretic mobility shift assay [REDfly]; PMID 20965965, 11937027
- pros (prospero): electrophoretic mobility shift assay [REDfly]; PMID 20965965, 11051550
- sv (shaven): electrophoretic mobility shift assay [REDfly]; PMID 20965965, 11051549; electrophoretic mobility shift assay [REDfly]; PMID 20965965, 11051549
